# TSHZ1

Organism: Homo sapiens
Source: Harmonizome dataset Pathway Commons Protein-Protein Interactions
Set type: interacting protein
Association: protein-protein associations from low-throughput or high-throughput protein-protein interaction data
Measurement: association by data aggregation

teashirt zinc finger homeobox 1. This gene encodes a colon cancer antigen that was defined by serological analysis of recombinant cDNA expression libraries. The encoded protein is a member of the teashirt C2H2-type zinc-finger protein family and may be involved in transcriptional regulation of developmental processes. Mutations in this gene may be associated with congenital aural atresia syndrome. [provided by RefSeq, Jan 2012] (NCBI Entrez Gene Database, 10194)

Genes (1):
APBB1

Link: http://www.ncbi.nlm.nih.gov/gene/10194
